microRNA set: GO0042445 hormone metabolic process
Species: Homo sapiens
Database: miEAA, miRWalk GO mature

microRNAs (30):
- hsa-let-7a-5p
- hsa-let-7b-5p
- hsa-let-7c-5p
- hsa-let-7f-5p
- hsa-miR-100-5p
- hsa-miR-106b-5p
- hsa-miR-1229-3p
- hsa-miR-124-3p
- hsa-miR-128-3p
- hsa-miR-130b-5p
- hsa-miR-155-5p
- hsa-miR-16-5p
- hsa-miR-17-5p
- hsa-miR-181a-5p
- hsa-miR-183-5p
- hsa-miR-192-5p
- hsa-miR-193b-3p
- hsa-miR-215-5p
- hsa-miR-218-5p
- hsa-miR-23a-3p
- hsa-miR-26b-5p
- hsa-miR-27a-3p
- hsa-miR-320a-3p
- hsa-miR-324-5p
- hsa-miR-331-5p
- hsa-miR-34a-5p
- hsa-miR-421
- hsa-miR-489-3p
- hsa-miR-497-5p
- hsa-miR-92a-3p
